Organism: Homo sapiens
Source: miEAA, GO Annotations indirect mature

microRNAs (974):
hsa-miR-6780a-5p hsa-miR-548y hsa-miR-429 hsa-miR-374b-3p hsa-miR-4659b-3p hsa-miR-95-5p hsa-miR-1183 hsa-miR-181b-5p hsa-miR-4291 hsa-miR-675-3p hsa-miR-106a-5p hsa-miR-4789-5p hsa-miR-660-3p hsa-miR-526b-3p hsa-miR-301a-5p hsa-miR-135a-5p hsa-miR-6769a-5p hsa-miR-711 hsa-miR-6747-3p hsa-miR-6509-3p hsa-miR-211-5p hsa-miR-5094 hsa-miR-4694-3p hsa-miR-593-5p hsa-miR-6870-3p
hsa-miR-4652-3p hsa-let-7e-5p hsa-miR-6501-5p hsa-miR-203a-3p hsa-miR-452-5p hsa-miR-505-5p hsa-miR-100-3p hsa-miR-1911-5p hsa-miR-520a-3p hsa-miR-1237-5p hsa-miR-6832-3p hsa-miR-6870-5p hsa-miR-1273h-5p hsa-miR-205-5p hsa-miR-4495 hsa-miR-4768-5p hsa-miR-759 hsa-miR-153-3p hsa-miR-6754-5p hsa-miR-568 hsa-miR-302d-3p hsa-miR-670-5p hsa-miR-6499-3p hsa-miR-6883-5p hsa-miR-4753-3p
hsa-miR-2682-5p hsa-miR-130a-5p hsa-miR-629-3p hsa-miR-4632-5p hsa-miR-6780a-3p hsa-miR-21-5p hsa-miR-1321 hsa-miR-6783-5p hsa-miR-640 hsa-miR-6507-5p hsa-miR-548j-5p hsa-miR-5586-3p hsa-miR-6502-5p hsa-miR-2392 hsa-miR-19b-3p hsa-miR-6889-5p hsa-miR-98-5p hsa-miR-4711-5p hsa-miR-34c-5p hsa-miR-562 hsa-miR-3679-5p hsa-miR-6884-5p hsa-miR-101-5p hsa-miR-664b-3p hsa-miR-6849-3p
hsa-miR-205-3p hsa-miR-6165 hsa-miR-1305 hsa-miR-6088 hsa-miR-548as-5p hsa-miR-7158-5p hsa-miR-658 hsa-miR-4447 hsa-miR-548p hsa-miR-34a-5p hsa-miR-6895-3p hsa-miR-514a-3p hsa-miR-6893-5p hsa-miR-548ah-5p hsa-miR-363-5p hsa-miR-186-5p hsa-miR-518a-3p hsa-miR-3620-5p hsa-miR-148b-3p hsa-miR-6871-3p hsa-miR-32-5p hsa-miR-6128 hsa-miR-5689 hsa-miR-593-3p hsa-miR-4768-3p
hsa-miR-3146 hsa-miR-132-3p hsa-miR-1258 hsa-miR-6809-3p hsa-miR-4757-3p hsa-miR-376c-3p hsa-miR-646 hsa-miR-6503-3p hsa-miR-7845-5p hsa-miR-6852-3p hsa-miR-4638-3p hsa-miR-6736-3p hsa-miR-4271 hsa-miR-1253 hsa-miR-299-3p hsa-miR-4497 hsa-miR-33b-5p hsa-miR-5197-5p hsa-miR-186-3p hsa-miR-744-3p hsa-miR-15a-5p hsa-miR-219a-2-3p hsa-miR-6127 hsa-miR-423-3p hsa-miR-199b-5p
hsa-miR-1227-3p hsa-miR-4450 hsa-miR-548k hsa-miR-4735-5p hsa-miR-495-3p hsa-miR-4524a-5p hsa-miR-7112-3p hsa-miR-4689 hsa-miR-372-3p hsa-miR-511-3p hsa-miR-5583-3p hsa-miR-519c-3p hsa-miR-4770 hsa-miR-483-3p hsa-miR-3115 hsa-miR-552-5p hsa-miR-130b-5p hsa-miR-607 hsa-miR-125a-3p hsa-miR-7703 hsa-miR-1208 hsa-miR-766-3p hsa-miR-548aq-5p hsa-miR-4427 hsa-miR-16-2-3p
hsa-miR-2110 hsa-miR-3189-3p hsa-miR-504-3p hsa-miR-3150b-3p hsa-miR-4637 hsa-miR-362-3p hsa-miR-24-3p hsa-miR-513b-5p hsa-miR-8076 hsa-let-7a-5p hsa-miR-6807-5p hsa-miR-6790-3p hsa-miR-567 hsa-miR-1468-3p hsa-miR-4676-5p hsa-miR-548t-5p hsa-miR-6749-3p hsa-miR-92b-3p hsa-miR-602 hsa-miR-4634 hsa-miR-126-5p hsa-miR-181d-5p hsa-miR-1291 hsa-miR-1262 hsa-miR-6073
hsa-miR-518f-3p hsa-miR-147a hsa-miR-935 hsa-miR-5093 hsa-miR-6888-5p hsa-miR-382-3p hsa-miR-202-5p hsa-miR-6743-5p hsa-miR-6774-5p hsa-miR-4660 hsa-miR-661 hsa-miR-6512-3p hsa-miR-373-3p hsa-miR-7159-3p hsa-miR-7159-5p hsa-miR-1248 hsa-miR-3140-3p hsa-let-7g-5p hsa-miR-193a-5p hsa-miR-191-5p hsa-miR-128-3p hsa-miR-301b-5p hsa-miR-466 hsa-miR-4773 hsa-miR-595
hsa-miR-6126 hsa-miR-1184 hsa-miR-19a-3p hsa-miR-148a-3p hsa-miR-7106-5p hsa-miR-23a-3p hsa-miR-579-3p hsa-miR-1247-5p hsa-miR-496 hsa-miR-548ab hsa-miR-6847-5p hsa-miR-6077 hsa-miR-548n hsa-miR-491-5p hsa-miR-7-1-3p hsa-miR-625-5p hsa-miR-192-5p hsa-miR-27a-5p hsa-miR-320b hsa-miR-6833-3p hsa-miR-3148 hsa-miR-5571-5p hsa-miR-3690 hsa-miR-18a-3p hsa-miR-616-3p
hsa-miR-100-5p hsa-miR-1229-3p hsa-miR-4512 hsa-miR-22-3p hsa-miR-4421 hsa-miR-504-5p hsa-miR-6797-5p hsa-miR-4719 hsa-miR-3689b-3p hsa-miR-30c-5p hsa-miR-548e-5p hsa-miR-7-2-3p hsa-miR-3134 hsa-miR-4782-3p hsa-miR-5010-5p hsa-miR-4524b-5p hsa-miR-5696 hsa-miR-6511a-5p hsa-miR-4793-3p hsa-miR-4691-5p hsa-miR-489-3p hsa-miR-6825-5p hsa-miR-3617-5p hsa-miR-2355-5p hsa-miR-5585-5p
hsa-miR-1257 hsa-miR-199a-5p hsa-miR-6516-5p hsa-miR-3173-3p hsa-miR-520g-3p hsa-miR-30d-3p hsa-miR-3942-5p hsa-miR-379-5p hsa-miR-6776-3p hsa-miR-5009-3p hsa-miR-6891-5p hsa-miR-6818-3p hsa-miR-320c hsa-miR-874-5p hsa-miR-4264 hsa-miR-4797-3p hsa-miR-2276-5p hsa-miR-6770-5p hsa-miR-4488 hsa-miR-4319 hsa-miR-6805-5p hsa-miR-1908-5p hsa-miR-4802-3p hsa-miR-26a-5p hsa-miR-215-5p
hsa-miR-519a-3p hsa-miR-6843-3p hsa-miR-337-3p hsa-miR-559 hsa-miR-5090 hsa-miR-4654 hsa-miR-16-5p hsa-miR-1277-5p hsa-miR-2278 hsa-miR-6867-3p hsa-miR-3198 hsa-miR-4293 hsa-miR-29c-3p hsa-miR-509-3p hsa-miR-3121-3p hsa-miR-3680-3p hsa-miR-410-3p hsa-miR-3152-3p hsa-miR-4262 hsa-miR-378h hsa-miR-3177-5p hsa-miR-718 hsa-miR-5703 hsa-miR-6721-5p hsa-miR-493-5p
hsa-miR-548ar-3p hsa-miR-4265 hsa-miR-517-5p hsa-miR-520b-3p hsa-miR-486-3p hsa-miR-7706 hsa-miR-4458 hsa-miR-4762-5p hsa-miR-181a-5p hsa-miR-520f-5p hsa-miR-7114-3p hsa-miR-548az-3p hsa-miR-374b-5p hsa-miR-10a-3p hsa-miR-133a-3p hsa-miR-378a-3p hsa-miR-519d-3p hsa-miR-6796-5p hsa-miR-4438 hsa-miR-548b-5p hsa-miR-129-5p hsa-miR-6848-3p hsa-miR-34b-5p hsa-miR-1260a hsa-miR-1185-5p
hsa-miR-15b-5p hsa-miR-455-5p hsa-miR-183-5p hsa-miR-6765-5p hsa-miR-608 hsa-miR-3605-5p hsa-miR-509-3-5p hsa-miR-107 hsa-miR-198 hsa-miR-4322 hsa-miR-3141 hsa-miR-4756-3p hsa-miR-2467-3p hsa-miR-520h hsa-miR-3122 hsa-miR-30b-3p hsa-miR-548ae-5p hsa-miR-382-5p hsa-miR-6720-5p hsa-miR-6868-3p hsa-miR-450b-5p hsa-miR-377-5p hsa-miR-3909 hsa-miR-378f hsa-miR-4642
hsa-miR-4655-5p hsa-miR-6780b-5p hsa-miR-211-3p hsa-miR-5580-3p hsa-miR-365b-3p hsa-miR-4254 hsa-miR-637 hsa-miR-488-3p hsa-miR-222-3p hsa-miR-6764-3p hsa-miR-122b-5p hsa-miR-1260b hsa-miR-633 hsa-miR-6755-5p hsa-miR-4469 hsa-miR-137-3p hsa-miR-3675-3p hsa-miR-223-5p hsa-miR-3691-3p hsa-miR-383-5p hsa-miR-6857-5p hsa-miR-4500 hsa-miR-4534 hsa-miR-6732-3p hsa-miR-4482-3p
hsa-miR-6779-5p hsa-miR-4434 hsa-miR-6775-3p hsa-miR-29a-3p hsa-miR-4280 hsa-miR-6776-5p hsa-miR-548ar-5p hsa-miR-6820-3p hsa-miR-653-3p hsa-miR-17-5p hsa-miR-4472 hsa-miR-7113-3p hsa-miR-185-5p hsa-miR-6131 hsa-miR-5699-5p hsa-miR-4652-5p hsa-miR-6504-3p hsa-miR-188-3p hsa-miR-6716-5p hsa-miR-363-3p hsa-miR-590-3p hsa-miR-4769-5p hsa-miR-379-3p hsa-miR-4799-5p hsa-miR-3164
hsa-miR-6866-3p hsa-miR-548o-5p hsa-miR-6826-3p hsa-miR-4796-5p hsa-miR-4287 hsa-miR-4776-3p hsa-miR-548ap-5p hsa-miR-4516 hsa-miR-4649-5p hsa-miR-6875-3p hsa-miR-508-5p hsa-miR-3143 hsa-miR-3916 hsa-miR-575 hsa-miR-4263 hsa-miR-1827 hsa-miR-4728-5p hsa-miR-638 hsa-miR-4296 hsa-miR-3191-5p hsa-miR-4418 hsa-miR-106a-3p hsa-let-7d-5p hsa-miR-5581-3p hsa-miR-7844-5p
hsa-miR-6836-5p hsa-miR-487b-3p hsa-miR-6733-3p hsa-miR-6777-5p hsa-miR-5193 hsa-miR-4685-3p hsa-miR-548ad-5p hsa-miR-4437 hsa-miR-375-3p hsa-miR-542-3p hsa-miR-1322 hsa-miR-548c-3p hsa-miR-5003-5p hsa-miR-216b-3p hsa-miR-6792-3p hsa-miR-150-3p hsa-miR-6742-3p hsa-miR-5692b hsa-miR-4697-5p hsa-miR-4515 hsa-miR-130a-3p hsa-miR-302f hsa-miR-33a-5p hsa-miR-3129-3p hsa-miR-146a-3p
hsa-miR-1266-3p hsa-miR-551b-5p hsa-miR-218-5p hsa-miR-1226-3p hsa-miR-7157-5p hsa-miR-30d-5p hsa-miR-449c-5p hsa-miR-138-1-3p hsa-miR-3529-3p hsa-miR-378e hsa-miR-4289 hsa-miR-494-3p hsa-miR-369-3p hsa-miR-200a-3p hsa-miR-1252-3p hsa-miR-6756-5p hsa-miR-8060 hsa-miR-149-3p hsa-miR-4272 hsa-miR-6739-3p hsa-miR-335-5p hsa-miR-3671 hsa-miR-187-3p hsa-miR-4309 hsa-miR-770-5p
hsa-miR-6808-5p hsa-miR-7977 hsa-miR-493-3p hsa-miR-6813-3p hsa-miR-1307-3p hsa-miR-15b-3p hsa-miR-548ai hsa-miR-541-5p hsa-miR-548a-3p hsa-miR-1-5p hsa-miR-518c-5p hsa-miR-6879-5p hsa-miR-3606-5p hsa-miR-4733-3p hsa-miR-548e-3p hsa-miR-329-3p hsa-miR-1224-5p hsa-miR-6769b-5p hsa-miR-25-5p hsa-miR-3975 hsa-miR-584-5p hsa-miR-302a-3p hsa-miR-361-5p hsa-miR-4695-5p hsa-miR-3160-3p
hsa-miR-3925-3p hsa-miR-1910-3p hsa-miR-4509 hsa-miR-4784 hsa-miR-184 hsa-miR-101-3p hsa-miR-6085 hsa-miR-5699-3p hsa-miR-1297 hsa-miR-412-3p hsa-miR-4653-5p hsa-miR-5687 hsa-miR-4528 hsa-miR-889-3p hsa-miR-6129 hsa-miR-34c-3p hsa-miR-187-5p hsa-miR-1911-3p hsa-miR-603 hsa-miR-378d hsa-miR-20a-5p hsa-miR-193b-3p hsa-miR-548w hsa-miR-8066 hsa-miR-627-3p
hsa-miR-3911 hsa-miR-142-3p hsa-miR-3188 hsa-miR-10a-5p hsa-miR-432-5p hsa-miR-6731-5p hsa-miR-4690-5p hsa-miR-4295 hsa-miR-4701-3p hsa-miR-5196-3p hsa-miR-455-3p hsa-miR-4797-5p hsa-miR-548d-5p hsa-miR-4722-5p hsa-miR-2277-5p hsa-miR-507 hsa-miR-1272 hsa-miR-4789-3p hsa-miR-1304-3p hsa-miR-105-5p hsa-miR-99a-5p hsa-miR-642a-5p hsa-miR-485-5p hsa-miR-130b-3p hsa-miR-4668-5p
hsa-miR-124-5p hsa-miR-7111-5p hsa-miR-4659a-3p hsa-miR-4496 hsa-miR-31-5p hsa-miR-302b-3p hsa-miR-221-3p hsa-miR-518b hsa-miR-330-3p hsa-miR-5579-5p hsa-miR-331-3p hsa-miR-519b-3p hsa-miR-564 hsa-miR-3913-5p hsa-miR-3915 hsa-miR-651-5p hsa-miR-5694 hsa-miR-6824-3p hsa-miR-140-5p hsa-miR-514b-3p hsa-miR-30c-1-3p hsa-miR-2467-5p hsa-miR-1293 hsa-miR-596 hsa-miR-7978
hsa-miR-182-5p hsa-miR-3662 hsa-miR-1285-5p hsa-miR-126-3p hsa-miR-3941 hsa-miR-6515-5p hsa-miR-634 hsa-miR-6878-5p hsa-miR-150-5p hsa-miR-199a-3p hsa-miR-4688 hsa-miR-548ag hsa-miR-302c-3p hsa-miR-125a-5p hsa-miR-708-5p hsa-miR-1825 hsa-miR-875-3p hsa-miR-4733-5p hsa-miR-654-3p hsa-miR-3652 hsa-miR-202-3p hsa-miR-181c-5p hsa-miR-1323 hsa-miR-4704-3p hsa-miR-4441
hsa-miR-877-3p hsa-miR-6793-5p hsa-miR-450b-3p hsa-miR-4643 hsa-miR-497-5p hsa-miR-548f-3p hsa-miR-29b-3p hsa-miR-641 hsa-miR-1301-5p hsa-miR-5682 hsa-miR-4423-3p hsa-miR-4282 hsa-miR-451a hsa-miR-20b-5p hsa-miR-328-3p hsa-miR-5008-5p hsa-miR-548c-5p hsa-miR-3163 hsa-miR-505-3p hsa-miR-30a-3p hsa-miR-4999-3p hsa-miR-580-3p hsa-miR-1587 hsa-miR-7110-3p hsa-miR-4310
hsa-miR-448 hsa-miR-4325 hsa-miR-4524b-3p hsa-miR-5197-3p hsa-miR-6845-3p hsa-miR-6873-5p hsa-miR-20b-3p hsa-miR-6132 hsa-miR-4709-5p hsa-miR-206 hsa-miR-4743-3p hsa-miR-543 hsa-miR-9-3p hsa-miR-7151-3p hsa-miR-5698 hsa-miR-583 hsa-miR-26a-1-3p hsa-miR-4537 hsa-miR-34b-3p hsa-miR-3158-5p hsa-miR-7111-3p hsa-miR-6821-3p hsa-miR-181a-2-3p hsa-miR-197-5p hsa-miR-3127-3p
hsa-miR-6516-3p hsa-miR-4793-5p hsa-miR-4680-3p hsa-miR-133a-5p hsa-miR-7156-3p hsa-miR-4273 hsa-miR-301a-3p hsa-miR-8082 hsa-miR-383-3p hsa-miR-4739 hsa-miR-335-3p hsa-miR-421 hsa-miR-510-3p hsa-miR-365a-3p hsa-miR-3614-5p hsa-miR-539-5p hsa-miR-3135b hsa-miR-6788-5p hsa-miR-216a-5p hsa-miR-4703-5p hsa-miR-518d-3p hsa-miR-3668 hsa-miR-4803 hsa-miR-16-1-3p hsa-miR-200b-3p
hsa-miR-548az-5p hsa-miR-7156-5p hsa-miR-454-3p hsa-miR-4510 hsa-miR-484 hsa-miR-6821-5p hsa-miR-625-3p hsa-miR-4440 hsa-miR-3679-3p hsa-miR-136-5p hsa-miR-1299 hsa-miR-6785-5p hsa-miR-9-5p hsa-miR-4430 hsa-miR-3609 hsa-miR-4674 hsa-miR-5692c hsa-miR-200c-3p hsa-miR-5088-3p hsa-miR-153-5p hsa-miR-6856-5p hsa-miR-185-3p hsa-miR-134-5p hsa-miR-548am-5p hsa-miR-4311
hsa-miR-760 hsa-miR-5187-3p hsa-miR-301b-3p hsa-miR-320a-3p hsa-miR-122-5p hsa-miR-769-3p hsa-miR-940 hsa-miR-6130 hsa-miR-124-3p hsa-miR-766-5p hsa-miR-155-5p hsa-miR-4662a-5p hsa-miR-135a-3p hsa-miR-26b-5p hsa-miR-450a-1-3p hsa-miR-657 hsa-miR-34a-3p hsa-miR-3658 hsa-miR-663a hsa-miR-4779 hsa-miR-8054 hsa-miR-548ba hsa-miR-135b-5p hsa-miR-4729 hsa-miR-6758-5p
hsa-miR-3665 hsa-miR-320d hsa-miR-4270 hsa-miR-4796-3p hsa-miR-27b-3p hsa-miR-7-5p hsa-miR-648 hsa-miR-3529-5p hsa-miR-23b-3p hsa-miR-1275 hsa-miR-6513-3p hsa-miR-30e-3p hsa-miR-3147 hsa-miR-214-3p hsa-miR-6834-5p hsa-miR-143-3p hsa-miR-6756-3p hsa-miR-3667-3p hsa-miR-3126-5p hsa-let-7c-3p hsa-miR-615-3p hsa-miR-4724-3p hsa-miR-6858-5p hsa-miR-424-5p hsa-miR-6766-5p
hsa-miR-5680 hsa-miR-6775-5p hsa-miR-342-3p hsa-miR-1205 hsa-miR-212-5p hsa-miR-1296-5p hsa-miR-378c hsa-miR-6817-3p hsa-miR-4525 hsa-miR-203b-3p hsa-miR-3672 hsa-miR-548i hsa-miR-4725-3p hsa-miR-6787-5p hsa-miR-3117-5p hsa-miR-570-5p hsa-miR-5692a hsa-miR-4712-5p hsa-miR-3125 hsa-miR-744-5p hsa-miR-3175 hsa-miR-1207-5p hsa-miR-6789-5p hsa-miR-3149 hsa-miR-3120-3p
hsa-miR-328-5p hsa-miR-576-5p hsa-miR-548h-5p hsa-miR-5586-5p hsa-miR-570-3p hsa-miR-586 hsa-miR-4756-5p hsa-miR-548av-5p hsa-miR-488-5p hsa-miR-5011-5p hsa-miR-6760-5p hsa-miR-6513-5p hsa-miR-6510-5p hsa-miR-3689a-3p hsa-miR-4684-5p hsa-miR-1-3p hsa-miR-558 hsa-miR-1237-3p hsa-miR-545-3p hsa-miR-548bb-5p hsa-miR-1976 hsa-miR-944 hsa-miR-196b-5p hsa-miR-6745 hsa-miR-4483
hsa-miR-4284 hsa-miR-1180-5p hsa-miR-3127-5p hsa-miR-133b hsa-miR-451b hsa-miR-3611 hsa-miR-3162-3p hsa-miR-378a-5p hsa-miR-1224-3p hsa-miR-1292-3p hsa-miR-6859-5p hsa-miR-532-3p hsa-miR-6790-5p hsa-miR-548a-5p hsa-miR-3682-5p hsa-miR-7852-3p hsa-miR-6735-5p hsa-miR-520c-3p hsa-miR-518e-3p hsa-miR-3924 hsa-miR-204-5p hsa-miR-27a-3p hsa-miR-296-3p hsa-miR-188-5p hsa-miR-4775
hsa-miR-4723-5p hsa-miR-1193 hsa-let-7b-5p hsa-miR-501-5p hsa-miR-1251-5p hsa-miR-8085 hsa-miR-1225-3p hsa-miR-6838-5p hsa-miR-650 hsa-miR-765 hsa-miR-5583-5p hsa-miR-6873-3p hsa-miR-6734-3p hsa-miR-6864-3p hsa-miR-192-3p hsa-miR-409-3p hsa-miR-6759-5p hsa-miR-326 hsa-miR-3199 hsa-miR-4763-3p hsa-miR-30a-5p hsa-miR-6133 hsa-miR-3124-3p hsa-miR-23c hsa-miR-4724-5p
hsa-miR-4302 hsa-miR-4658 hsa-miR-6858-3p hsa-miR-557 hsa-miR-6864-5p hsa-miR-5690 hsa-miR-4304 hsa-miR-3184-5p hsa-miR-4487 hsa-miR-4677-5p hsa-miR-3646 hsa-miR-330-5p hsa-miR-30b-5p hsa-miR-548o-3p hsa-miR-4742-3p hsa-miR-636 hsa-miR-503-5p hsa-miR-296-5p hsa-miR-6086 hsa-miR-513a-5p hsa-miR-302a-5p hsa-miR-3921 hsa-miR-6748-5p hsa-miR-767-5p hsa-miR-4465
hsa-miR-4694-5p hsa-miR-548at-5p hsa-miR-4638-5p hsa-miR-548ay-5p hsa-miR-423-5p hsa-miR-526b-5p hsa-miR-1276 hsa-miR-4436b-3p hsa-miR-6881-3p hsa-miR-152-3p hsa-let-7f-5p hsa-miR-4257 hsa-miR-5195-3p hsa-miR-6813-5p hsa-miR-598-5p hsa-miR-25-3p hsa-miR-433-5p hsa-miR-3132 hsa-miR-6851-3p hsa-miR-103a-2-5p hsa-miR-6892-3p hsa-miR-378b hsa-miR-548v hsa-miR-7843-5p hsa-miR-624-3p
hsa-miR-141-5p hsa-miR-92a-3p hsa-miR-93-5p hsa-miR-3065-5p hsa-miR-656-3p hsa-miR-30c-2-3p hsa-miR-3159 hsa-let-7i-5p hsa-miR-6508-5p hsa-miR-1304-5p hsa-miR-6500-3p hsa-miR-6875-5p hsa-miR-1249-5p hsa-miR-10b-5p hsa-miR-3612 hsa-miR-4429 hsa-miR-103a-3p hsa-miR-145-5p hsa-miR-190a-3p hsa-miR-125b-5p hsa-miR-6729-5p hsa-miR-3689c hsa-miR-8084 hsa-let-7c-5p hsa-miR-5700
hsa-miR-422a hsa-miR-6736-5p hsa-miR-378i hsa-miR-3686 hsa-miR-4328 hsa-miR-4259 hsa-miR-138-5p hsa-miR-3666 hsa-miR-548au-5p hsa-miR-3137 hsa-miR-195-5p hsa-miR-4517 hsa-miR-92a-2-5p hsa-miR-548ak hsa-miR-4276 hsa-miR-5582-3p hsa-miR-374a-5p hsa-miR-8052 hsa-miR-4744 hsa-miR-29a-5p hsa-miR-367-3p hsa-miR-4665-5p hsa-miR-6872-3p hsa-miR-195-3p hsa-miR-6771-3p
hsa-miR-4670-3p hsa-miR-302d-5p hsa-miR-106b-5p hsa-miR-3121-5p hsa-miR-942-3p hsa-miR-8067 hsa-miR-4524a-3p hsa-miR-411-3p hsa-miR-340-5p hsa-miR-642b-5p hsa-miR-297 hsa-miR-652-3p hsa-miR-96-5p hsa-miR-216b-5p hsa-miR-8485 hsa-miR-518c-3p hsa-miR-4713-3p hsa-miR-548l hsa-miR-5688 hsa-miR-4266 hsa-miR-302b-5p hsa-miR-887-5p hsa-miR-509-5p hsa-miR-380-3p

microRNA set: negative regulation of cysteine-type endopeptidase activity involved in apoptotic process (GO:0043154)
